RNA cap trimethylguanosine synthase activity
Bos taurus, Gene Ontology annotations

Catalysis of two successive methyl transfer reactions from AdoMet to the N-2 atom of guanosine, thereby converting 7-methylguanosine in an RNA cap to 2,2,7 trimethylguanosine.

Identifier: GO:0071164
Synonyms: cap hypermethylase activity; RNA trimethylguanosine synthase activity
Parent terms: is a RNA methyltransferase activity; is a S-adenosylmethionine-dependent methyltransferase activity
Aspect: molecular function
Evidence codes: IBA biological aspect of ancestor; IEA electronic annotation

Genes annotated directly (1):
- TGS1 (trimethylguanosine synthase 1): enables, IBA; IEA
